Organism: Homo sapiens
Source: miEAA, miRTarBase mature

microRNAs (29):
hsa-miR-1277-5p, hsa-miR-190a-3p, hsa-miR-223-5p, hsa-miR-25-5p, hsa-miR-329-3p, hsa-miR-362-3p, hsa-miR-377-5p, hsa-miR-3924, hsa-miR-3941, hsa-miR-4537, hsa-miR-455-3p, hsa-miR-4695-5p, hsa-miR-4699-3p, hsa-miR-4789-3p, hsa-miR-4789-5p, hsa-miR-5011-5p, hsa-miR-511-3p, hsa-miR-5186, hsa-miR-5580-3p, hsa-miR-603, hsa-miR-6074, hsa-miR-6083, hsa-miR-6086, hsa-miR-6499-3p, hsa-miR-6516-5p,
hsa-miR-658, hsa-miR-665, hsa-miR-6840-3p, hsa-miR-8485

microRNA set: VENTX
